Disease: Multifocal Choroiditis
Species: Rattus norvegicus
Database: Rat Genome Database disease ontology annotations
Description: A multifocal uveitis syndrome involving the RETINAL PIGMENT EPITHELIUM and capillary layer of the CHOROID. It is characterized by chronic UVEITIS and multiple CHOROID lesions referred to as white dots, blurry vision, floaters, sensitivity to light, blind spots, and eye discomfort. (MESH)
Identifier: DOID:9007189
Parent terms: is a choroiditis; is a White Dot Syndromes
Evidence codes: ISO sequence orthology

Genes annotated directly (1):
- Cfh (complement factor H): ISO PMID:19001225

Shown not to apply (1):
- Cfb (complement factor B): no association, ISO PMID:19001225
